microRNA set: embryonic cranial skeleton morphogenesis (GO:0048701)
Species: Mus musculus
Database: miEAA, GO Annotations indirect mature

microRNAs (113):
- mmu-let-7b-5p
- mmu-miR-106b-5p
- mmu-miR-1187
- mmu-miR-1195
- mmu-miR-122-5p
- mmu-miR-124-3p
- mmu-miR-129-5p
- mmu-miR-133a-3p
- mmu-miR-136-5p
- mmu-miR-140-3p
- mmu-miR-140-5p
- mmu-miR-142a-5p
- mmu-miR-149-5p
- mmu-miR-15a-5p
- mmu-miR-17-5p
- mmu-miR-182-5p
- mmu-miR-185-5p
- mmu-miR-18a-5p
- mmu-miR-18b-5p
- mmu-miR-1928
- mmu-miR-1943-5p
- mmu-miR-1958
- mmu-miR-196a-5p
- mmu-miR-196b-5p
- mmu-miR-1a-3p
- mmu-miR-204-5p
- mmu-miR-20a-5p
- mmu-miR-211-5p
- mmu-miR-219a-5p
- mmu-miR-221-3p
- mmu-miR-222-3p
- mmu-miR-223-3p
- mmu-miR-23a-3p
- mmu-miR-23b-3p
- mmu-miR-23b-5p
- mmu-miR-24-3p
- mmu-miR-26a-5p
- mmu-miR-27a-3p
- mmu-miR-27b-3p
- mmu-miR-2861
- mmu-miR-297a-5p
- mmu-miR-297b-3p
- mmu-miR-297b-5p
- mmu-miR-297c-5p
- mmu-miR-301b-3p
- mmu-miR-3062-5p
- mmu-miR-3065-5p
- mmu-miR-3082-3p
- mmu-miR-3082-5p
- mmu-miR-3089-5p
- mmu-miR-30a-5p
- mmu-miR-30b-5p
- mmu-miR-30c-5p
- mmu-miR-30d-5p
- mmu-miR-30e-5p
- mmu-miR-323-3p
- mmu-miR-324-3p
- mmu-miR-329-3p
- mmu-miR-338-3p
- mmu-miR-340-5p
- mmu-miR-344d-3p
- mmu-miR-344e-3p
- mmu-miR-3473a
- mmu-miR-34a-5p
- mmu-miR-34b-5p
- mmu-miR-34c-5p
- mmu-miR-362-3p
- mmu-miR-362-5p
- mmu-miR-369-3p
- mmu-miR-374b-5p
- mmu-miR-384-5p
- mmu-miR-410-3p
- mmu-miR-425-5p
- mmu-miR-455-3p
- mmu-miR-466a-3p
- mmu-miR-466a-5p
- mmu-miR-466d-3p
- mmu-miR-466d-5p
- mmu-miR-466e-3p
- mmu-miR-466e-5p
- mmu-miR-466f-3p
- mmu-miR-466i-3p
- mmu-miR-466i-5p
- mmu-miR-466k
- mmu-miR-466l-3p
- mmu-miR-466l-5p
- mmu-miR-466n-3p
- mmu-miR-466p-5p
- mmu-miR-466q
- mmu-miR-467f
- mmu-miR-467g
- mmu-miR-494-3p
- mmu-miR-497b
- mmu-miR-5101
- mmu-miR-539-5p
- mmu-miR-540-3p
- mmu-miR-541-5p
- mmu-miR-543-3p
- mmu-miR-665-3p
- mmu-miR-669c-3p
- mmu-miR-669f-3p
- mmu-miR-669m-3p
- mmu-miR-690
- mmu-miR-692
- mmu-miR-694
- mmu-miR-695
- mmu-miR-741-3p
- mmu-miR-758-3p
- mmu-miR-759
- mmu-miR-7b-5p
- mmu-miR-804
- mmu-miR-882
- mmu-miR-9-5p
